# cAMP/PKA signal transduction

Organism: Caenorhabditis elegans
Source: Gene Ontology annotations
Aspect: biological process
Evidence codes: IBA biological aspect of ancestor

An intracellular signaling cassette that starts with production of cyclic AMP (cAMP) by adenylate cyclase (either transmembrane or soluble), which activates protein kinase A, and ends with activation of downstream effectors such as the transcription factor CREB that further transmit the signal within the cell.

Genes annotated directly (1):
- crh-1 (CREB homolog crh-1): involved in, IBA

Identifier: GO:0141156
Synonyms: cAMP/PKA signaling cassette
Parent terms: is a intracellular signaling cassette
